Experiment (factor, PMID, method, cell type, species): ESRRB 18555785 CHIPSEQ MESC MOUSE
Species: Mus musculus (genes given as human orthologs)
Database: ChEA3, literature ChIP-seq library
Content: genes bound by the factor in one published ChIP-seq study

Putative targets (1197):
A4GALT, AAAS, AARS2, AASS, ABAT, ABCB10, ABCB6, ABCB8, ABCB9, ABHD11, ABHD2, ABI3, ABR, ABTB2, ACADL, ACADS, ACAT1, ACER3, ACO1, ACOT13, ACSS2, ACTN2, ACTN3, ACTR3B, ACTR6,
ACVR2A, ACYP2, ADAR, ADCK1, ADORA1, ADORA2A, ADSL, ADSS2, AFAP1L2, AFG3L1P, AFG3L2, AGA, AGGF1, AGL, AGPAT2, AGPS, AHR, AIG1, AK2, AK3, AKAP1, AKT1, ALAS1, ALDH1A3, ALDH1L1,
ALDH5A1, ALDOA, ALKBH2, ALKBH4, ALOX12, ALYREF, AMD1P2, AMPH, ANKMY1, ANKMY2, ANKRD13A, ANKRD13D, ANKRD16, ANKRD28, ANKRD40, ANLN, ANXA5, ANXA6, AP1B1, AP1M2, AP3B2, AP4S1, APBB1, APLP2, APOBEC2,
APOC1, APOF, AQP3, ARIH1, ARL10, ARL5A, ARL8B, ARMC1, ARMC8, ASAH1, ASAP3, ASPA, ASPH, ASPHD2, ASPM, ATAD1, ATAD3A, ATCAY, ATG10, ATG4D, ATP11B, ATP1A3, ATP1B1, ATP2A2, ATP2B1,
ATP2B3, ATP5F1A, ATP5F1B, ATP5F1C, ATP5F1D, ATP5F1E, ATP5MC2, ATP5MC3, ATP5MF, ATP5MK, ATP5PO, ATP6V1C1, ATP7B, ATP8B1, ATP8B3, ATPAF1, ATRNL1, ATXN1, AUH, AZI2, AZIN2, B3GNT2, B4GALT1, B4GALT5, BASP1,
BAX, BAZ2A, BCAM, BCAN, BCL3, BCL7A, BCR, BHLHE23, BICD2, BIRC3, BLCAP, BLOC1S5, BLVRA, BMP2K, BNIP1, BOLA3, BPNT2, BRD2, BRI3BP, BRSK2, BTBD1, BTBD6, BUB1B, C1QA, C1QBP,
C1QL4, CABP7, CACNA2D2, CADM2, CALM2, CALM3, CAMK2N1, CAMTA1, CANX, CAPRIN1, CARD10, CASP3, CASZ1, CAVIN1, CAVIN3, CBFA2T2, CBFB, CBX3, CBX7, CC2D1A, CCDC106, CCDC32, CCDC68, CCDC85A, CCDC87,
CCDC93, CCKBR, CCN2, CCNB2, CCNJL, CCPG1, CCT4, CD320, CD38, CD79B, CDAN1, CDC37L1, CDC45, CDCA5, CDH3, CDHR5, CDK16, CDKL2, CDKL5, CDKN1C, CDNF, CDS1, CDS2, CDV3, CDX1,
CEND1, CEP68, CERS1, CERT1, CFL1, CHCHD3, CHCHD4, CHCHD7, CHD1L, CHD4, CHD5, CHKB, CHPT1, CHST8, CHURC1, CIAPIN1, CIC, CIDEA, CISD1, CISH, CKAP4, CKB, CLASRP, CLIP2, CLTC,
CLYBL, CMTM4, CNIH4, CNN2, CNNM3, COBLL1, COL18A1, COMT, COMTD1, COQ10A, COQ5, COQ7, COQ9, COX10, COX11, COX4I1, COX5A, COX5B, COX6A1, COX6C, COX7A1, COX7A2, COX7A2L, COX7C, COX8A,
CPE, CPN1, CPNE5, CPNE7, CPT1A, CPZ, CRABP1, CRAT, CRHBP, CRIP2, CRK, CRMP1, CRTAP, CSF2RA, CSNK1D, CSRP2, CTNNA1, CTNND2, CTSA, CTSB, CTSZ, CUL7, CX3CL1, CXCL11, CXCL12,
CYB5B, CYB5R1, CYC1, CYP2U1, CYP46A1, CYTH3, DACT2, DAZAP2, DBI, DBN1, DCT, DCUN1D2, DDAH2, DDI2, DDR1, DDT, DEDD, DENND2B, DENND2C, DENND3, DENND4C, DEPDC5, DES, DFFA, DGAT1,
DGKE, DHRS7, DHRS7B, DHX15, DHX35, DIRAS1, DKK1, DLAT, DLD, DLST, DLX3, DLX4, DMTN, DNAAF5, DNAJA2, DNAJC11, DNAJC15, DNAJC2, DNAJC5, DNM1L, DPYS, DSN1, DUSP2, E2F2, ECEL1,
ECSIT, EDIL3, EEF1A2, EEF2, EEF2K, EFNA4, EGFR, EHD1, EIF2B4, EIF3A, EIF3L, EIF4A2, EIF4E, EIF4E2, EIF4E3, EIF5, ELAVL1, ELAVL2, ELOVL7, EMC3, EMILIN3, ENDOG, ENO2, ENOPH1, ENPP3,
ENPP4, EOMES, EPAS1, EPB41L3, EPB41L4A, EPHX2, EPHX4, EPM2AIP1, EPN1, EPS15L1, ERF, ERO1A, ETFA, ETFB, ETFRF1, EVX1, EXOC6, EYA3, FA2H, FAAH, FABP3, FAF1, FAHD1, FASTK, FBH1,
FBXL22, FBXO21, FBXO22, FBXO34, FBXO41, FBXO43, FBXO44, FCHO1, FGF18, FHOD3, FKBP3, FLAD1, FLNB, FLT3, FMNL1, FN3K, FOXH1, FOXO6, FOXR1, FOXRED1, FSCN1, FSCN2, FSD1L, FUNDC2, FUT8,
FUT9, FXN, FXYD2, FZD5, FZD8, GAA, GABRD, GALC, GALT, GANC, GAPVD1, GARS1, GAS2, GAS2L1, GAS6, GCA, GCOM1, GDF15, GDI2, GFM1, GGNBP2, GIPC2, GLB1, GLI1, GLP1R,
GLRX, GLRX5, GLS, GMCL1, GMPS, GNA12, GNAI1, GNB5, GNG13, GNG5, GOLGA4, GOLGA5, GOLPH3, GOLT1A, GPBP1L1, GPC1, GPR12, GPR157, GPR162, GPX4, GRIN2C, GRIN2D, GRM4, GRPEL1, GRSF1,
GSX1, GTPBP6, GYPC, GZF1, H1-2, H6PD, HABP4, HACL2, HAGHL, HAPLN4, HASPIN, HCFC1R1, HCFC2, HCN3, HDAC11, HDDC3, HDHD2, HEMK2, HES3, HIBADH, HIC1, HIGD1A, HIVEP3, HMGCLL1, HMGN3,
HOXA11, HOXA5, HOXB1, HPDL, HRH2, HRK, HS3ST6, HSD17B4, HSDL2, HSF1, HSF2, HSPBAP1, HSPD1, HTR1A, HTR3B, ICAM4, ICOSLG, ID3, IDH1, IDH3A, IDH3B, IGSF9B, IL17RD, IL5, IMMT,
INPPL1, INSM2, IP6K2, IPO11, IPO7, IQGAP3, IRX2, ITGB3, ITM2B, ITSN1, IWS1, JAGN1, JAKMIP1, JMJD4, KANK1, KANK4, KCNAB3, KCNC2, KCNG3, KCNK1, KCNQ3, KCNS2, KCP, KCTD7, KCTD8,
KGD4, KHSRP, KIF16B, KIF18A, KIF23, KIF3B, KIF5C, KLHDC2, KLHDC7A, KLHDC8A, KLHL23, KLHL24, KLHL42, KLHL9, KPNA1, KPNB1, KRT80, KRTCAP3, KYNU, LAMC2, LAMC3, LBX1, LDLRAD2, LDLRAP1, LEFTY2,
LENG8, LETM1, LGALS3, LGI3, LGR5, LHX2, LIF, LIN7B, LMBRD1, LMO2, LNPEP, LONP2, LPIN1, LRP10, LRP5, LRPPRC, LRRC2, LRRC20, LRRC34, LRRC47, LRRC7, LRRC9, LRRFIP1, LST1, LTBP1,
LY6G5C, LYNX1, LYRM4, LYRM7, LYSMD3, MAEA, MAEL, MAFG, MAGEB3, MAGI1, MANBA, MANSC1, MAP2K5, MAP3K1, MAP4K2, MAPK8IP2, MAPK8IP3, MAPK9, MAPKAPK2, MAPT, MASP2, MAT2B, MATK, MATN1, MBD2,
MBD3, MBNL1, MC3R, MCEE, MCFD2, MDH1, MDH2, ME3, MED13, MESP1, MFN1, MFN2, MGAT4B, MGRN1, MGST3, MIB2, MIDN, MIER1, MINK1, MKKS, MKX, MLLT1, MLLT6, MMAA, MME,
MMP15, MMP24, MND1, MOCOS, MPC2, MPV17L, MRPL12, MRPL15, MRPL20, MRPL34, MRPL36, MRPL4, MRPL40, MRPL44, MRPL47, MRPL58, MRPS2, MRPS25, MRPS28, MRPS30, MRPS33, MRPS35, MRPS5, MRS2, MSI1,
MSX2, MT3, MTA3, MTCH1, MTG1, MTMR7, MTOR, MTPAP, MTUS1, MTX2, MUTYH, MYBPH, MYH9, MYO5C, MYRIP, NAA20, NAA50, NAAA, NACC1, NAGS, NAP1L4, NAPRT, NCAPD2, NCK1, NCOA1,
NCOA2, NCS1, NDRG2, NDRG3, NDRG4, NDST2, NDUFA12, NDUFA2, NDUFA3, NDUFA5, NDUFA6, NDUFA9, NDUFAB1, NDUFB10, NDUFB2, NDUFB5, NDUFB8, NDUFB9, NDUFC1, NDUFS1, NDUFS2, NDUFS3, NDUFS4, NDUFS5, NDUFS6,
NDUFS8, NDUFV1, NDUFV2, NEFH, NEFL, NEURL2, NF2, NFE2L2, NFS1, NGF, NHEJ1, NHERF2, NINJ1, NIPAL1, NIPSNAP1, NIPSNAP2, NKX3-2, NLGN2, NLGN3, NLN, NLRX1, NMD3, NMNAT3, NNT, NOP53,
NOTCH4, NPHS1, NPR3, NR0B2, NR4A3, NRIP3, NRSN2, NSD1, NSUN4, NT5C, NT5M, NTAN1, NTNG2, NUAK2, NUB1, NUDT1, NUDT12, NUDT19, NUDT8, NUP133, NXPH3, OAF, ODC1, OGA, OGDH,
OGDHL, OLFM1, OMP, ONECUT1, OPN3, OSBPL11, OSTM1, OTX1, OXA1L, OXCT1, OXNAD1, PAFAH1B2, PAICS, PAQR7, PAQR9, PARD3, PARP12, PARP16, PARVB, PAX1, PCMTD1, PCNX1, PCOLCE, PCSK7, PCYT2,
PDCD10, PDCL2, PDE11A, PDE3A, PDE8B, PDGFC, PDHB, PDSS1, PDXK, PEX12, PGAM1, PGAM2, PGM2, PHACTR1, PHB1, PHLDA3, PHLDB2, PHYHD1, PI4KA, PIGF, PIGW, PIGX, PIGY, PIM1, PIP4P2,
PITPNA, PJA2, PKP4, PLA2G12A, PLAA, PLAAT1, PLAU, PLEKHA1, PLEKHB2, PLEKHG1, PLSCR2, PLXDC1, PLXNA4, PM20D2, PMF1, PMM1, PNKD, PNPLA8, POC1A, PODXL, POFUT2, POLDIP2, POLG, POLRMT, PON3,
POPDC1, PPA2, PPIF, PPM1K, PPP2R2D, PPP2R5A, PPP4R3A, PPTC7, PRDX1, PRDX3, PRDX6, PRELID3B, PRICKLE3, PRKAA2, PRMT1, PROM1, PROM2, PRPH, PRR3, PRX, PSAP, PSTPIP1, PTCD2, PTGES2, PTGFRN,
PTHLH, PTPN3, PTPN9, PURA, PUS1, PYGM, QRSL1, QSOX2, RAB14, RAB23, RAB28, RAB33B, RAB34, RAB35, RAB3A, RAB4A, RAB6B, RABAC1, RAC2, RAC3, RAD23B, RAD51, RAD54L, RALGPS1, RANBP1,
RAP1GAP, RASA4, RASGRP1, RASL11A, RASSF5, RAVER2, RBCK1, RBFOX1, RBPMS2, RCAN1, RCC1, RCC1L, RCHY1, RCOR3, RCSD1, RDH13, RDH14, REEP3, RELT, RETSAT, REV3L, RFX1, RFXAP, RGS7, RGS7BP,
RHBDL3, RHD, RHOBTB2, RHOBTB3, RHOT2, RMND1, RNF128, RNF139, RNF14, RNF146, RNF24, RNF34, RNF4, RNF44, ROPN1L, RPP25, RPS15, RRAGD, RRM1, RSBN1, RSPH1, RSPO1, RTN3, RTTN, RUSC2,
SAFB2, SALL4, SAMM50, SCAMP1, SCN1B, SCN5A, SDC3, SDHA, SDHC, SDHD, SEC31B, SEH1L, SEMA6C, SETD1B, SETX, SFMBT2, SFXN5, SGTA, SH2D4B, SH3BP1, SH3BP5L, SH3GL2, SH3GLB2, SHANK3, SHISA2,
SHMT1, SHROOM3, SIK2, SIPA1, SIPA1L1, SIRPA, SIRT3, SLBP, SLC16A1, SLC16A10, SLC16A14, SLC22A7, SLC23A2, SLC25A10, SLC25A11, SLC25A12, SLC25A13, SLC25A15, SLC25A19, SLC25A3, SLC25A36, SLC25A46, SLC27A3, SLC27A4, SLC29A1,
SLC2A8, SLC30A2, SLC31A1, SLC36A1, SLC3A2, SLC45A3, SLC4A8, SLC6A17, SMAP1, SMARCB1, SMG5, SMPDL3A, SMPDL3B, SMURF1, SNAI1, SNCB, SNRPN, SNTA1, SNX21, SNX3, SNX9, SOCS5, SOD2, SOS1, SOWAHA,
SOWAHB, SOX13, SPA17, SPATS1, SPECC1, SPEG, SPG7, SPHK2, SPIN1, SPRED2, SPSB4, SRF, SRGAP1, SRRM2, SRSF2, SRXN1, ST14, ST3GAL5, ST6GAL1, ST6GALNAC1, ST8SIA1, STARD3NL, STARD5, STIM1, STMN1,
STRBP, STT3B, STYXL2, SUCLA2, SUCLG1, SUGT1, SULF1, SULT4A1, SUMO3, SUN3, SUSD2, SWAP70, SYCP1, SYCP3, SYN2, SYNGR1, SYNGR3, SYNJ2BP, SYT13, TAB1, TATDN2, TBC1D22A, TBC1D4, TBL3, TBX2,
TCERG1, TCP11, TDH, TERB1, TESC, TESK1, TEX22, TEX264, TFAM, TFF3, TFPI, THAP1, THAP4, THBS1, THBS2, THOC7, TIMM10, TIMM17A, TIMM44, TIMM9, TIMP4, TIPARP, TLCD1, TLCD5, TLE6,
TM6SF1, TMCO4, TMEM106B, TMEM11, TMEM143, TMEM14C, TMEM184C, TMEM38B, TMEM41A, TMEM70, TMIE, TMX2, TNNI1, TNNI3, TNRC6C, TOB1, TOMM40, TOMM70, TPCN1, TPD52L2, TPI1, TPST2, TRAPPC10, TRARG1, TRIM25,
TRIM27, TRIM35, TRIM6, TRIM62, TRIP13, TRIP6, TRIT1, TRPM4, TRPV4, TSPAN12, TSPAN32, TTC16, TTC19, TTC9B, TTF2, TUBB3, TUBE1, TWNK, TXN2, TXNDC11, TXNL4A, UACA, UAP1L1, UBAC1, UBE2F,
UBE2G1, UBE2I, UBE2M, UBE2R2, UBE2W, UBE3B, UBE3C, UBL7, UBQLN1, UBR2, UBR5, UBXN8, UCK2, UCKL1, UCP2, UNG, UPP1, UQCR11, UQCRB, UQCRC1, UQCRC2, UQCRFS1, UQCRH, UQCRQ, UROC1,
USP16, USP19, USP21, USP43, USP6NL, UTF1, VAMP2, VASH1, VCL, VDAC1, VDAC3, VEGFB, WBP11, WBP4, WDR18, WDR72, WDSUB1, WHRN, WIPI1, WNT10A, WTAP, WWC1, WWOX, WWP1, WWTR1,
XPR1, XYLB, YIF1B, YWHAB, YWHAG, YWHAH, ZBTB4, ZBTB43, ZBTB7C, ZDHHC1, ZDHHC22, ZDHHC5, ZDHHC7, ZFAT, ZFP1, ZFP28, ZFP3, ZFP90, ZMYND11, ZNF106, ZNF235, ZRANB2
